Cardioembolic stroke
Homo sapiens, DisGeNET, all sources

UMLS: C1531624
Class: Disease or Syndrome

Score 0.1 to 0.3 (6):
- ZFHX3 (zinc finger homeobox 3)
- CAV2 (caveolin 2)
- HK1 (hexokinase 1)
- RGS7 (regulator of G protein signaling 7)
- NEURL1 (neuralized E3 ubiquitin protein ligase 1)
- F11-AS1 (F11 antisense RNA 1)

Score below 0.1, mostly text-mined (36):
PITX2, ALB, ABO, CRP, MMP9, PDE4D, HDAC9, ABCA1, FGB, FOS, GGT1, JAK2, KCNJ13, LEP, CD46, MMP8, MTHFR, NOS3, NPPA, SERPINE1, PLAT, CCL2, TNF, TXN, VWF,
TNFSF12, KALRN, PANX1, TRPV3, PHACTR1, SCARA5, MIR19A, GGTLC5P, GGTLC3, GGT2P, GGTLC4P
